PFOCR Pathway Figure Associations 2024
Organism: Homo sapiens
Source: Harmonizome
Sets of genes/proteins extracted from pathway figures in research publications using optical character recognition, updated for 2024

PMC11079285__F3: CTNNB1, GSK3B, TREM2
  TREM2 mediated immunosuppression and regulation of cancer progression (Pathway Figure Optical Character Recognition, )
PMC10987845__F1: CD80, CD86, GAL
  Glycan biosynthesis mutants were screened for immune stimulatory properties (Pathway Figure Optical Character Recognition, )
PMC2697290__F1: AR, CFTR, CLCA1
  Phenomics of cardiac chloride channels: the systematic study of chloride channel function in the heart (Pathway Figure Optical Character Recognition, )
PMC10539544__F1: BAX, GLA, GLS, GLUL, SLC1A5, SLC38A1
  GLUL gene knockdown and restricted glucose level show synergistic inhibitory effect on the luminal subtype breast cancer MCF7 cells’ proliferation and metastasis (Pathway Figure Optical Character Recognition, )
PMC11117976__F5: ARG1, IRF4, MPO, PRX, SOD1, STAT6
  M2 macrophage polarization (Pathway Figure Optical Character Recognition, )
PMC2820199__F4: CDK2, EGFR, MTOR
  Curcumin's targets intracellular components implicated in cell proliferation signaling pathway in prostate cancer cells (Pathway Figure Optical Character Recognition, )
PMC11012648__F3: APC, CTNNB1, PORCN, RNF43, ZNRF3
  Informed by Cancer Stem Cells of Solid Tumors: Advances in Treatments Targeting Tumor-Promoting Factors and Pathways (Pathway Figure Optical Character Recognition, )
PMC2664745__F1: BDNF, CDK5, KIF17
  Molecular and cellular biology of enhanced cognition (Pathway Figure Optical Character Recognition, )
PMC2964899__F3: AR, SHH, SMO
  Molecular events associated with the repressive effect induced by PTCH1 receptor on the SMO activity and the activation of the Hh signaling pathway mediated by the SHH protein in the primary cilium (Pathway Figure Optical Character Recognition, )
PMC10473115__F3: APOE, PLCG2, TREM2
  Untangling the Role of TREM2 in Conjugation with Microglia in Neuronal Dysfunction: A Hypothesis on a Novel Pathway in the Pathophysiology of Alzheimer’s Disease (Pathway Figure Optical Character Recognition, )
PMC2872207__F3: IL6, LIF, LIFR
  Jak/STAT signaling pathway (Pathway Figure Optical Character Recognition, )
PMC11065696__F7: DNMT3A, SP1, UBB, VEGFA
  Mechanistic scheme of UBB in ccRCC (Pathway Figure Optical Character Recognition, )
PMC10334824__F5: EZH2, NLRP3, PROX1, PTEN, SOX9
  Prospective application of lncRNAs in the treatment of diabetic wounds (Pathway Figure Optical Character Recognition, )
PMC10486880__F4: ATG5, ATG7, BAX, MTOR
  Anti-cancer mechanisms of leeks and their active compounds (Pathway Figure Optical Character Recognition, )
PMC10298409__F11: GALE, GLA, GPI, UGP2
  Integrated Transcriptomics and Metabolomics Analysis of the Fructan Metabolism Response to Low-Temperature Stress in Garlic (Pathway Figure Optical Character Recognition, )
PMC2804818__F5: PDK1, PI3, PTAFR
  A summary of the ligand-mediated control of TRP53 expression via the PI3 kinase/AKT/MDM2 pathway (Pathway Figure Optical Character Recognition, )
PMC2885101__F2: BAD, IGF1, PDK1
  PI3K/Akt signaling pathway (Pathway Figure Optical Character Recognition, )
PMC10917885__F1: IL23R, JAK2, STAT3, STAT4, TYK2, UST
  UST treatments specifically target the IL-12/IL-23 signaling pathway (Pathway Figure Optical Character Recognition, )
PMC10529884__F1: BRAF, MLH1, MSH2, PMS2
  Report from the 24th Annual Western Canadian Gastrointestinal Cancer Consensus Conference on Colorectal Cancer, Richmond, British Columbia, 28–29, October 2022 (Pathway Figure Optical Character Recognition, )
PMC11019719__F2: ARC, BDNF, EGR1, SIRT1, STAT3
  Exercise induction at expression immediate early gene (c-Fos, ARC, EGR-1) in the hippocampus: a systematic review (Pathway Figure Optical Character Recognition, )
PMC10555535__F1: APOE, LDLR, LPL
  Metabolic pathway of exogenous and endogenous lipoproteins (Pathway Figure Optical Character Recognition, )
PMC10040549__F1: ACSL4, FER, LPCAT3, NCOA4, STEAP3, TF
  Ferroptosis in non-alcoholic liver disease: Molecular mechanisms and therapeutic implications (Pathway Figure Optical Character Recognition, )
PMC15871__F3: AKT1, AKT2, PTEN
  PI3'K signaling modules in mammals and nematodes have implications for cancer (Pathway Figure Optical Character Recognition, )
PMC10308199__F3: CDO1, CSAD, GOT1, SUOX
  Cysteine dioxygenase type 1 (CDO1): Its functional role in physiological and pathophysiological processes (Pathway Figure Optical Character Recognition, )
PMC1785270__F6: CPT2, PANK1, PANK2, PANK3, PPAN
  A model illustrating the positive and negative regulation of PanK2 activity (Pathway Figure Optical Character Recognition, )
PMC10518396__F7: BCR, BTK, EZH2, TP53, XIAP
  Overcoming the therapeutic limitations of EZH2 inhibitors in Burkitt’s lymphoma: a comprehensive study on the combined effects of MS1943 and Ibrutinib (Pathway Figure Optical Character Recognition, )
PMC10546379__F7: IDH1, LRP6, PHLPP2, SIK2
  SIK2 on Wnt/Beta-catenin signaling pathway (Pathway Figure Optical Character Recognition, )
PMC3089989__F2: ATF1, MAPKAPK2, MAPKAPK3, MAX, TIFA, TRAF2
  Gene expression pattern of the P38 MAPK signaling pathway (Pathway Figure Optical Character Recognition, )
PMC11085255__F3: NLRP3, SIRT1, SIRT2
  Effects of natural products targeting Nrf2-related signaling pathway on myocardial ischemia (Pathway Figure Optical Character Recognition, )
PMC2581553__F7: ACY1, FAS, INHA
  The PpsB product and the proposed interaction between the PDIM and FAS-II pathways (Pathway Figure Optical Character Recognition, )
